protein binding (part 10 of 61)
Homo sapiens, Gene Ontology annotations

Binding to a protein.

Identifier: GO:0005515
Synonyms: protein amino acid binding
Parent terms: is a binding
Child terms with annotated genes: SNARE binding (98); opsonin binding (21); complement binding (25); farnesylated protein binding (1); G-protein alpha-subunit binding (31); fibronectin binding (29); p53 binding (71); opsin binding (5); dystroglycan binding (12); signaling receptor binding (1356); calmodulin binding (123); lamin binding (17); profilin binding (12); beta-catenin binding (105); cytoskeletal protein binding (962); transcription factor binding (592); Wnt-protein binding (31); growth factor binding (128); enzyme binding (2112); protein domain specific binding (603); cytokine binding (142); clathrin binding (47); cyclin binding (32); hemoglobin binding (9); GTP-dependent protein binding (24); beta-2-microglobulin binding (11); kininogen binding (2); heat shock protein binding (133); translation initiation factor binding (33); G-protein beta-subunit binding (24); G-protein gamma-subunit binding (2); haptoglobin binding (2); ubiquitin-like protein binding (112); copper-dependent protein binding (2); GTPase activating protein binding (12); apolipoprotein binding (18); very-low-density lipoprotein particle binding (5); inhibin binding (4); nodal binding (6); co-receptor binding (13); histone binding (172); identical protein binding (2226); X11-like protein binding (1); ATP-dependent protein binding (7); SMC family protein binding (1); laminin binding (25); proteoglycan binding (40); angiostatin binding (4); phosphatidylinositol 3-kinase binding (27); insulin binding (5); insulin receptor substrate binding (13); transmembrane transporter binding (148); S100 protein binding (14); alpha-catenin binding (11); gamma-catenin binding (12); dynein light chain binding (9); dynein heavy chain binding (14); dynein intermediate chain binding (37); TRAIL binding (5); SMAD binding (79)
Aspect: molecular function
Further genes annotated only to more specific terms: 1014
Evidence codes: IDA direct assay; IMP mutant phenotype; IPI physical interaction; ISS sequence or structural similarity; TAS traceable author statement

Genes annotated directly, continued:
- MTERF1: enables, IPI with DNAJC21 PMID:20195357; IPI with PNPO PMID:28514442; IPI with TMEM128 PMID:32296183; IPI with PNPO PMID:33961781
- ULBP2: enables, IPI with KLRK1 PMID:19424970; IPI with KLRK1 PMID:28559451; IPI with YIPF6 PMID:32296183; IPI with DERL3 PMID:32296183
- TLE1: enables, IPI with UniProtKB:P32182 PMID:10748198; IPI with SIX3 PMID:12441302; IPI with DAZAP2 PMID:16169070; IPI with SIRT1 PMID:17680780; 16 more
- CD5: enables, IPI with CD72 PMID:1711157
- DERA: enables, IPI with HSF2 PMID:32296183; IPI with ALDH16A1 PMID:32296183; IPI with ALDH16A1 PMID:33961781; IPI with ALDH16A1 PMID:35271311
- ESD: enables, IPI with FSD2 PMID:25416956; IPI with FSD2 PMID:31515488; IPI with FSD2 PMID:32296183; IPI with FSD2 PMID:33961781; 1 more
- CTIF: enables, IPI with NCBP1 PMID:19648179; IPI with DDX19A PMID:28514442; IPI with MIF4GD PMID:32296183; IPI with RECK PMID:32296183; 6 more
- ZXDA: enables, IPI with CIITA PMID:17493635; IPI with ZXDC PMID:17493635; IPI with ZXDC PMID:17696781
- ST8SIA5: enables, IPI with APPBP2 PMID:25416956; IPI with SELENON PMID:33961781
- VMA12: enables, IPI with ERLIN1 PMID:25416956; IPI with KASH5 PMID:25416956; IPI with IFNGR2 PMID:32296183; IPI with STX4 PMID:32296183; 11 more
- PTPN3: enables, IPI with VCP PMID:10364224; IPI with ADAM17 PMID:12207026; IPI with GHR PMID:12907755; IPI with YWHAZ PMID:15161933; 69 more
- KCNK1: enables, IPI with SUMO1 PMID:20498050; IPI with KCNK3 PMID:23169818; IPI with KCNK9 PMID:23169818; IPI with CDIPT PMID:32296183; 6 more
- TBC1D19: enables, IPI with GABARAPL1 PMID:22354992; IPI with MAP1LC3A PMID:22354992; IPI with MAGEA12 PMID:25416956; IPI with MBD3 PMID:32296183
- UBTD1: enables, IPI with TRIM39 PMID:16189514; IPI with UBE2D4 PMID:19549727; IPI with UBE2D3 PMID:24211586; IPI with MID1 PMID:25416956; 17 more
- SNRPB2 (small nuclear ribonucleoprotein polypeptide B2): enables, IPI with SF3A2 PMID:17332742; IPI with SNRPA1 PMID:22365833; IPI with UniProtKB:P19712-PRO_0000038050 PMID:24965446; IPI with ZBTB14 PMID:25416956; 29 more
- DNAJB6: enables, IPI with KRT18 PMID:10954706; IPI with KRT18 (occurs in keratin filament) PMID:10954706; IPI with HSPA8 PMID:10954706; IPI with BRMS1 PMID:16919237; 72 more
- OSGEP: enables, IPI with TP53RK PMID:23414517; IPI with TP53RK PMID:23455922; IPI with LAGE3, TP53RK, GON7, TPRKB PMID:27903914; IPI with LAGE3 PMID:28514442; 7 more
- P4HA3: enables, IPI with HGS PMID:25416956; IPI with WDR62 PMID:25416956; IPI with MEOX2 PMID:25416956; IPI with SERTAD1 PMID:25416956; 50 more
- CENPC: enables, IPI with CENPA (occurs in nucleus; occurs in chromosome, centromeric region) PMID:19503796; IPI with MIS12 PMID:27881301; IPI with H1-5 (occurs in nucleus) PMID:30021884; IPI with H1-5 (occurs in nucleus) PMID:33961781
- GMPR2: enables, IPI with MEOX2 PMID:25416956; IPI with GMPR PMID:33961781
- SSH3: enables, IPI with NCK2 PMID:32296183
- TIGAR: enables, IPI with HK2 PMID:23185017; IPI with HIP1 PMID:32814053; IPI with LAMP2 PMID:32814053; IPI with CASP6 PMID:32814053; 1 more
- DTL: enables, IPI with CUL4A, DDB1 PMID:16949367; IPI with DDB1 PMID:16949367; IPI with DDB1 PMID:17041588; IPI with CDKN1A PMID:18794347; 7 more
- TMEM230: enables, IPI with SGTA PMID:32296183
- ROGDI: enables, IPI with CEP63 PMID:32296183
- EGFL6: enables, IPI with UBQLN2 PMID:32296183
- IGF1R: enables, IPI with CSK PMID:10026153; IPI with ARHGEF12 PMID:11724822; IPI with YWHAG PMID:12482592; IPI with MAP3K5 PMID:12556535; 62 more
- RHOB: enables, IPI with TNFAIP1 (occurs in endosome) PMID:19637314; IPI with SMURF1 PMID:25249323; IPI with RIPOR1 PMID:27807006
- IFT70B: enables, IPI with UniProtKB:Q62559 PMID:21602787; IPI with B9D2 PMID:21602787
- ACAA1: enables, IPI with LONP2 PMID:18281296; IPI with TFCP2 PMID:32296183; IPI with FEM1A PMID:32296183
- KCNA7: enables, IPI with GRID2IP PMID:36115835; IPI with MPDZ PMID:36115835; IPI with DLG4 PMID:36115835; IPI with APBA1 PMID:36115835; 19 more
- PHB1: enables, IPI with PHB2 PMID:11302691; IPI with SMARCA2 PMID:12065415; IPI with SMARCA4 PMID:12065415; IPI with XPO1 PMID:16319068; 21 more
- RNASEH1: enables, IPI with TMEM11 PMID:32296183; IPI with EMD PMID:32296183; IPI with NCS1 PMID:32296183; IPI with ASPH PMID:32296183; 3 more
- FAM131C: enables, IPI with GRN PMID:16189514; IPI with VSNL1 PMID:16189514; IPI with VSNL1 PMID:25416956; IPI with LMO3 PMID:25416956; 4 more
- NCBP1: enables, IPI with NCBP2 PMID:11545740; IPI with NCBP2 PMID:12374755; IPI with NCBP2 PMID:12434151; IPI with RNF40 PMID:16189514; 51 more
- SEPTIN2: enables, IPI with STX1A PMID:10321247; IPI with SEPTIN5 PMID:10321247; IPI with SEPTIN6 (occurs in supramolecular fiber) PMID:16189514; IPI with SEPTIN6 (occurs in supramolecular fiber) PMID:17229681; 32 more
- DUSP10: enables, IPI with MAPK9 PMID:16288922; IPI with CASK PMID:27880917; IPI with MAPK9 PMID:27880917; IPI with MAPK8 PMID:32296183; 34 more
- MAP2K7: enables, IPI with TRIB3 PMID:15299019; IPI with MAPK8 PMID:16533805; IPI with MAPK8IP1 PMID:16840345; IPI with CFLAR PMID:17110930; 9 more
- FBXW7-AS1: enables, IPI with EDN1, VEGFA PMID:17446437
- DDIT3: enables, IPI with DDIT3 PMID:29083303; IPI with TRIB3 PMID:15775988; IPI with CEBPG PMID:16189514; IPI with BATF PMID:16189514; 101 more
- RNPS1: enables, IPI with SART3 PMID:11477570; IPI with SRSF6 PMID:16189514; IPI with SRPK2 PMID:22365833; IPI with SRSF4 PMID:22365833; 56 more
- RNF32: enables, IPI with STAMBPL1 PMID:21163940; IPI with PRAM1 PMID:21163940; IPI with FBXL12 PMID:21163940; IPI with UBE2K PMID:32814053
- SYF2: enables, IPI with CCNDBP1 PMID:25416956; IPI with MLH1 PMID:32296183; IPI with ARMC7 PMID:32296183
- CCDC152: enables, IPI with FARS2 PMID:32296183; IPI with CDC37 PMID:32296183; IPI with TXLNB PMID:32296183; IPI with NTAQ1 PMID:32296183
- RRS1: enables, IPI with APPBP2 PMID:16189514; IPI with APPBP2 PMID:25416956; IPI with RPF2 (occurs in nucleus) PMID:28514442; IPI with RPF2 (occurs in nucleus) PMID:30021884; 3 more
- PPBP: enables, IPI with CCL5 PMID:28381538; IPI with CXCL9 PMID:28381538; IPI with PRPF40A PMID:32814053; IPI with CCK PMID:32814053; 1 more
- FAAP20 (FA core complex associated protein 20): enables, IPI with FANCA PMID:22266823; IPI with UniProtKB:Q920Q2 PMID:22266823; IPI with REV1 PMID:22266823; IPI with FANCA PMID:22343915; 31 more
- MYOG: enables, IPI with TXNDC9 PMID:25416956; IPI with EIF4E2 PMID:25416956; IPI with H2AP PMID:25416956; IPI with FTL PMID:25416956; 48 more
- FHIT: enables, IPI with CTNNB1 PMID:18077326; IPI with LEF1 PMID:18077326; IPI with DDIT4L PMID:32296183
- OR6C1: enables, IPI with OTX2 PMID:32296183
- CDK5R1: enables, IPI with CDK5RAP2 PMID:10721722; IPI with UniProtKB:P11798 PMID:12223541; IPI with CDK5 PMID:12223541; IPI with UniProtKB:Q7TPR4 PMID:12223541; 28 more
- MARK3: enables, IPI with UniProtKB:Q8BHN0 PMID:12556533; IPI with CDC25C PMID:12941695; IPI with UniProtKB:Q61097 PMID:12941695; IPI with PKP2 PMID:12941695; 47 more
- EPN3: enables, IPI with RALBP1 PMID:20709745
- SLC25A37: enables, IPI with PNMA3 PMID:32296183
- ZBTB32 (zinc finger and BTB domain containing 32): enables, IPI with RHOXF2 PMID:16189514; IPI with RHOXF2 PMID:19447967; IPI with RHOXF2 PMID:20211142; IPI with UniProtKB:P09022 (occurs in cytoplasm) PMID:23088713
- PRMT9: enables, IPI with SF3B2 PMID:25737013; IPI with SF3B4 PMID:25737013; IPI with SF3B2 PMID:35271311; IPI with SF3B4 PMID:35271311
- RARS1: enables, IPI with LARS1 PMID:16055448; IPI with QARS1 PMID:24656866; IPI with EPRS1 PMID:28514442; IPI with LARS1 PMID:28514442; 7 more
- RIMS1: enables, IPI with SNAP25 PMID:11438518; IPI with CACNA1B PMID:11438518; IPI with ARFRP1 PMID:11438518; IPI with CACNA1C PMID:11438518; 11 more
- IRF7: enables, IPI with UniProtKB:F5HDE4 PMID:11943871; IPI with TBK1 PMID:17599067; IPI with CHUK PMID:18922877; IPI with UniProtKB:Q77M19 PMID:18922877; 13 more
- RABL2B (RAB, member of RAS oncogene family like 2B): enables, IPI with IFT81, IFT74 PMID:28428259; IPI with CEP19 PMID:28428259; IPI with IFT81 PMID:28625565; IPI with IFT74 PMID:28625565; 5 more
- SNX3: enables, IPI with CRK PMID:17474147; IPI with VPS26A PMID:21725319; IPI with VPS35 PMID:21725319; IPI with VPS35 PMID:22719997; 9 more
- IL31: enables, IPI with NTAQ1 PMID:32296183
- RFXAP: enables, IPI with RFXANK PMID:10938133; IPI with RFX5 PMID:10938133; IPI with RFX5 PMID:20732328; IPI with RFXANK PMID:25752541; 5 more
- CFHR5: enables, IPI with UniProtKB:P01027 PMID:23487775; IPI with CFHR1 PMID:23487775; IPI with CFHR1 PMID:23728178; IPI with PTX3 PMID:25855355; 20 more
- ITIH3: enables, IPI with AMBP PMID:16873769
- CBX5 (chromobox 5): enables, IPI with TRIM28 PMID:10330177; IPI with ATRX PMID:10699177; IPI with SUV39H1 PMID:12711603; IPI with MBD1 (occurs in nucleus) PMID:12711603; 113 more
- RAD51AP2: enables, IPI with RAD51 PMID:16990250
- GPRC5D: enables, IPI with TMEM120B PMID:32296183; IPI with UniProtKB:A5PKU2 PMID:32296183; IPI with APOL3 PMID:32296183; IPI with GYPA PMID:32296183; 27 more
- ZNF844: enables, IPI with KRTAP10-9 PMID:25416956; IPI with MTUS2 PMID:25416956; IPI with KRT40 PMID:25416956; IPI with MDFI PMID:25416956; 11 more
- HSD17B1: enables, IPI with ALOX5 PMID:32296183
- SMARCD3: enables, IPI with PPARG PMID:14701856
- SCYL2: enables, IPI with DVL1 PMID:19643732; IPI with FZD5 PMID:19643732
- ATP6V1H: enables, IPI with UniProtKB:P03406 PMID:11179428; IPI with UniProtKB:P03407 PMID:12032142; IPI with AP2M1 PMID:12032142; IPI with TM9SF4 PMID:25659576; 8 more
- KIF5B: enables, IPI with YWHAZ PMID:15161933; IPI with UniProtKB:Q8CII8 PMID:19164528; IPI with FYCO1 PMID:20562859; IPI with UniProtKB:P68619 PMID:21915095; 18 more
- NOL7: enables, IPI with CCNDBP1 PMID:32296183
- VPS35: enables, IPI with VPS26A PMID:11102511; IPI with VPS26A (occurs in endosome; occurs in retromer complex) PMID:11102511; IPI with SNX1 PMID:11102511; IPI with VPS29 PMID:11102511; 72 more
- FBXO38: enables, IPI with PDCD1 PMID:30487606
- USP20: enables, IPI with VAPB PMID:19615732; IPI with APBA2 PMID:19615732; IPI with VAPA PMID:19615732; IPI with ADRB2 PMID:23166351; 63 more
- ZNF629: enables, IPI with GOLGA6L9 PMID:32296183; IPI with JRK PMID:32296183; IPI with LDOC1 PMID:32296183; IPI with DRC4 PMID:32296183; 14 more
- SCG2: enables, IPI with SCG3 PMID:19357184; IPI with UBQLN1 PMID:21516116; IPI with ATRIP PMID:25416956; IPI with UBQLN1 PMID:32296183
- COMMD10: enables, IPI with COMMD1 PMID:15799966; IPI with CUL2 PMID:21778237; IPI with CUL3 PMID:21778237; IPI with CUL4B PMID:21778237; 28 more
- TRAM2: enables, IPI with COL1A1 PMID:14749390; IPI with ATP2A2 PMID:14749390
- FREM1: enables, IPI with FREM2 PMID:29688405
- RNF20: enables, IPI with RNF40 PMID:16307923; IPI with UBE2E1 PMID:16307923; IPI with HTT PMID:17500595; IPI with PA2G4 PMID:19037095; 19 more
- SEPTIN11: enables, IPI with SEPTIN7 PMID:15485874; IPI with SEPTIN9 PMID:15485874; IPI with SEPTIN5 PMID:16767699; IPI with SEPTIN5 PMID:18330356; 16 more
- NDUFAF7: enables, IPI with NDUFS2 PMID:24089531; IPI with LRRK2 PMID:24510904; IPI with LRRK2 PMID:29513927
- OTUD6A: enables, IPI with MYCL PMID:32296183; IPI with NUP62 PMID:32296183; IPI with DYNLL1 PMID:32296183; IPI with EMX2 PMID:32296183; 7 more
- KDSR (3-ketodihydrosphingosine reductase): enables, IPI with KIF1B PMID:32814053; IPI with WFS1 PMID:32814053; IPI with TTR PMID:32814053; IPI with HSPB1 PMID:32814053
- TENT4A: enables, IPI with LRP6 PMID:28514442; IPI with LRP6 PMID:33961781
- CPNE4: enables, IPI with UniProtKB:A2AQ25 PMID:12522145; IPI with UniProtKB:P12815 PMID:12522145; IPI with UniProtKB:P26043 PMID:12522145; IPI with UniProtKB:P60710 PMID:12522145; 13 more
- PNPT1: enables, IPI with TCL1A PMID:16934922; IPI with SUPV3L1 PMID:19509288; IPI with SUPV3L1 PMID:28514442; IPI with GRSF1 PMID:29967381; 3 more
- TAF10: contributes to, IPI with KPNB1 PMID:15870280 | enables, IPI with TAF3 PMID:11438666; IPI with CECR2 PMID:12762840; IPI with ATXN7 (occurs in SAGA complex) PMID:15115762; IPI with SUPT7L PMID:15870280; 8 more
- TAFA4: enables, IPI with APPBP2 PMID:25416956
- TOMM7: enables, IPI with TOMM22 (occurs in mitochondrion) PMID:12198123; IPI with TOMM20 (occurs in nucleus) PMID:30021884; IPI with TOMM20 (occurs in nucleus) PMID:35271311
- E2F8: enables, IPI with E2F7 PMID:18202719; IPI with TFCP2 PMID:25416956; IPI with FHL3 PMID:25416956; IPI with UniProtKB:Q6FHY5 PMID:32296183; 16 more
- ARTN: enables, IPI with GFRA3 PMID:16765900
- CDKN1B: enables, IPI with CUL1 PMID:11961546; IPI with COPS5 (occurs in nucleus; occurs in nucleolus) PMID:12082530; IPI with UHMK1 PMID:12093740; IPI with CCNA2 PMID:15024385; 121 more
- GHSR: enables, IPI with GHSR PMID:27129257; IPI with GHSR PMID:29876881; IPI with SIGMAR1 (occurs in intracellular anatomical structure; occurs in plasma membrane) PMID:29876881
- TAF15: enables, IPI with KAT5 PMID:18509338; IPI with PRMT1 PMID:19124016; IPI with FUS PMID:21988832; IPI with FUS PMID:23975937; 3 more
- STIP1: enables, IPI with EGFR PMID:20029029; IPI with ACD PMID:21044950; IPI with HSP90AB1 PMID:21170051; IPI with PPP5C PMID:21360678; 35 more
- H2BC9: enables, IPI with STAT1, PARP9, DTX3L PMID:26479788; IPI with UniProtKB:Q05BL1 PMID:32296183; IPI with HTT PMID:32814053; IPI with ATXN1 PMID:32814053
- FHOD3: enables, IPI with SQSTM1 PMID:21149568
- NEFL: enables, IPI with TSC1 PMID:12226091; IPI with MTMR2 PMID:12837694; IPI with VIM PMID:15383276; IPI with TERF1 PMID:21044950; 117 more
- SRSF2: enables, IPI with CIRSR (occurs in nucleus) PMID:15652350; IPI with U2AF1 PMID:18559666; IPI with KAT5 PMID:21157427; IPI with NSRP1 PMID:21296756; 5 more
- CARD18: enables, IPI with CARD16 PMID:11536016; IPI with CARD16 PMID:15383541; IPI with UniProtKB:Q5XLA6 PMID:15383541; IPI with CASP1 PMID:27043298
- MON1A (MON1 vesicular trafficking associated A): enables, IPI with CCZ1 PMID:23084991
- CORO1B: enables, IPI with ARPC2 PMID:16027158; IPI with ARPC2 PMID:17350576; IPI with SSH1 PMID:17350576; IPI with TERF1 PMID:21044950; 5 more
- BCLAF1: enables, IPI with BCL2 PMID:10837489; IPI with BCL2L1 PMID:10837489; IPI with EMD PMID:15009215; IPI with BCL2 PMID:23541952; 1 more
- TOMM70: enables, IPI with HSP90AA1 PMID:12526792; IPI with HSP90AA1, IRF3, TBK1, TRADD PMID:20628368; IPI with RPS3 PMID:23911537; IPI with HSP90AA1, BAX, IRF3 PMID:25609812; 14 more
- BAAT: enables, IPI with UniProtKB:Q0D2H9 PMID:25416956; IPI with HIP1 PMID:32814053; IPI with PRPF40A PMID:32814053; IPI with LAMP2 PMID:32814053; 9 more
- C1D: enables, IPI with EXOSC10 PMID:17412707; IPI with IL23R PMID:25416956; IPI with GSC2 PMID:32296183; IPI with SUOX PMID:32296183; 10 more
- GDI1: enables, IPI with RHOH PMID:11809807; IPI with RAB4A PMID:19570034; IPI with UniProtKB:P61027 PMID:19570034; IPI with RAB1A PMID:19942850; 13 more
- GTF2F2: enables, IPI with GTF2F1 PMID:11183778; IPI with URI1 PMID:12737519; IPI with URI1 PMID:20195357; IPI with RPL27A PMID:20195357; 11 more
- QTRT1: enables, IPI with QTRT2 PMID:20354154
- ISL2: enables, IPI with LHX4 PMID:27820671; IPI with LHX4 PMID:28514442; IPI with LDB1 PMID:32296183; IPI with LHX4 PMID:33961781; 1 more
- N4BP2: enables, IPI with UniProtKB:Q9Z2F6 PMID:12730195
- SMTN: enables, IPI with FILIP1L PMID:32296183; IPI with WFS1 PMID:32814053
- MGAT5B: enables, IPI with UniProtKB:P09022 (occurs in nucleus) PMID:23088713
- PRSS48: enables, IPI with TRIM68 PMID:28514442; IPI with TRIM68 PMID:33961781
- PNPLA2: enables, IPI with SERPINF1 PMID:17032652
- EYA3: enables, IPI with H2AX PMID:19234442; IPI with UniProtKB:A0A6Q8PF08 PMID:32814053; IPI with KIF1B PMID:32814053; IPI with WFS1 PMID:32814053; 10 more
- RCC1L: enables, IPI with NME6 PMID:21988832; IPI with NME6 PMID:27499296; IPI with OPA1 PMID:28746876; IPI with YWHAG PMID:32814053; 6 more
- SHROOM2: enables, IPI with NCK1 PMID:17474147
- LHB: enables, IPI with FHL3 PMID:32296183; IPI with SGTB PMID:32296183; IPI with NTM PMID:32296183
- JOSD1: enables, IPI with TRIM27 PMID:21516116; IPI with TRIM27 PMID:25416956; IPI with KRTAP5-9 PMID:25416956; IPI with TRIM23 PMID:25416956; 27 more
- NAXD: enables, IPI with SGTA PMID:21516116; IPI with SGTA PMID:25416956; IPI with KRTAP5-9 PMID:25416956; IPI with KRTAP10-7 PMID:25416956; 15 more
- AIP: enables, IPI with HSPA8 PMID:14557246; IPI with TOMM20 PMID:14557246; IPI with TOMM22 PMID:14557246; IPI with PDE2A PMID:17329248; 13 more
- COQ5: enables, IPI with COQ4 PMID:25152161; IPI with COQ9 PMID:27499296; IPI with COQ7 PMID:27499296; IPI with COQ3 PMID:27499296; 3 more
- ZKSCAN1: enables, IPI with ZSCAN32 PMID:25416956; IPI with ZSCAN32 PMID:28514442; IPI with ZSCAN32 PMID:31515488; IPI with MAPK7 PMID:32296183; 2 more
- ICE2: enables, IPI with ELL PMID:21729782; IPI with ELL PMID:22195968; IPI with ICE1 PMID:23932780
- IL11: enables, IPI with MAGEA11 PMID:16189514; IPI with MAGEA11 PMID:25416956; IPI with S100P PMID:26551460; IPI with MAGEA11 PMID:32296183; 1 more
- C20orf202: enables, IPI with HNRNPCL1 PMID:32296183; IPI with SNAPIN PMID:32296183; IPI with MAPRE1 PMID:32296183; IPI with CCDC102B PMID:32296183; 4 more
- ANXA8: enables, IPI with ACTA1 PMID:28514442; IPI with UniProtKB:A0A6Q8PF08 PMID:32814053; IPI with DNALI1 PMID:32814053; IPI with KLF11 PMID:32814053; 16 more
- DHRS13: enables, IPI with KIFBP PMID:28514442; IPI with KIFBP PMID:33961781
- EP400: enables, IPI with RUVBL2 PMID:16601686; IPI with MYC PMID:17314511; IPI with MYC PMID:18413597; IPI with MYC PMID:21150319; 9 more
- RHOBTB3: enables, IPI with PLIN3 PMID:19490898; IPI with UniProtKB:P24408 PMID:19490898; IPI with BHLHE40 PMID:25416956; IPI with UBXN11 PMID:25416956; 13 more
- KIF21A: enables, IPI with ARFGEF1 PMID:19020088; IPI with ARFGEF1 (occurs in perinuclear region of cytoplasm) PMID:19020088; IPI with KANK1 PMID:19559006; IPI with KANK1 PMID:22084092; 3 more
- PRL: enables, IPI with PRLR PMID:22325776; IPI with PRLR PMID:23048206; IPI with UniProtKB:Q6FHY5 PMID:32296183
- ATF7: enables, IPI with MAPK9 PMID:10376527; IPI with TAF4 PMID:15735663; IPI with TAF12 PMID:17264123; IPI with BACH1 PMID:20102225; 31 more
- CDK10: enables, IPI with ETS2 PMID:18242510; IPI with PIN1 PMID:22158035; IPI with HSP90AB1 PMID:22939624; IPI with CCNQ PMID:24218572; 3 more
- DNAJC7 (DnaJ heat shock protein family (Hsp40) member C7): enables, IPI with DISC1 PMID:17043677; IPI with UniProtKB:P12504 PMID:22190034; IPI with BAG4 PMID:25036637; IPI with BAG2 PMID:25036637; 10 more
- TXNDC12 (thioredoxin domain containing 12): enables, IPI with SGTA PMID:25416956; IPI with KLHL2 PMID:25416956; IPI with SGTB PMID:25416956; IPI with UBQLN1 PMID:25416956; 7 more
- EIF3CL: enables, IPI with EIF3H (occurs in nucleus) PMID:28514442; IPI with EIF3H (occurs in nucleus) PMID:30021884; IPI with EIF3H (occurs in nucleus) PMID:33961781
- PLXND1: enables, IPI with SEMA3E PMID:17318185; IPI with SEMA4A PMID:17318185; IPI with NR4A1 PMID:24139859; IPI with UniProtKB:P70275 PMID:24139859; 3 more
- SUMO1P1: enables, IPI with UniProtKB:B2R8Y4 PMID:25416956; IPI with ZNRD2 PMID:25416956; IPI with FKBP6 PMID:25416956; IPI with PIAS2 PMID:25416956; 35 more
- TNFSF14: enables, IPI with TNFRSF6B PMID:10318773; IPI with TNFRSF14 PMID:10318773; IPI with TNFRSF6B PMID:21300286; IPI with TNFRSF6B PMID:25087510; 26 more
- CIBAR1: enables, IPI with CBY1 PMID:25416956; IPI with CIBAR1 PMID:27528616; IPI with CIBAR2 PMID:27528616; IPI with CBY1 PMID:27528616; 3 more
- ELP1: enables, IPI with ELP3 PMID:11714725; IPI with HTT PMID:15383276; IPI with ELP3 PMID:19185337; IPI with IRF4 PMID:21903422; 2 more
- UFL1: enables, IPI with DDRGK1 PMID:20018847; IPI with UFC1 PMID:20018847; IPI with RELA PMID:20164180; IPI with CDK5RAP3 PMID:20164180; 14 more
- SIGIRR: enables, IPI with TLR4 PMID:12925853; IPI with TLR5 PMID:12925853; IPI with IL1R1 PMID:12925853; IPI with IRAK1 PMID:12925853; 3 more
- HHAT: enables, IPI with SDCBP PMID:32296183
- BCAN (brevican): enables, IPI with APP PMID:32814053; IPI with LYN PMID:32814053; IPI with CSNK1D PMID:32814053; IPI with APLP2 PMID:32814053
- SKIC3: enables, IPI with PAF1 PMID:16024656
- ZFYVE28: enables, IPI with TRIM3 PMID:19460345
- RFFL: enables, IPI with PRR5L PMID:22609986; IPI with GIPC1 PMID:32814053; IPI with F13A1 PMID:32814053; IPI with CRYAA PMID:32814053; 8 more
- HSPA12A: enables, IPI with SORL1 (occurs in perinuclear region of cytoplasm) PMID:30679749; IPI with HSPA12B PMID:32296183; IPI with HSPA12B PMID:33961781; IPI with HSPA12B PMID:40205054
- SNX2: enables, IPI with SNX1 PMID:11102511; IPI with TGFBR1 PMID:11278302; IPI with BMPR1B PMID:11279102; IPI with ACVR1B PMID:11279102; 34 more
- SNX22: enables, IPI with DVL3 PMID:32296183; IPI with UniProtKB:Q8IHZ9 PMID:32356940
- NPFF: enables, IPI with WFS1 PMID:32814053; IPI with CTSD PMID:32814053; IPI with LAMP2 PMID:32814053; IPI with HTT PMID:32814053; 2 more
- LECT2 (leukocyte cell derived chemotaxin 2): enables, IPI with MET PMID:27334921
- VKORC1L1: enables, IPI with PCYT1A PMID:32296183; IPI with AQP6 PMID:32296183; IPI with GORAB PMID:32296183; IPI with MRM1 PMID:32296183; 15 more
- GJB6: enables, IPI with TMEM218 PMID:32296183; IPI with SEC22B PMID:32296183; IPI with KLRC1 PMID:32296183; IPI with EBP PMID:32296183; 6 more
- SMCO3 (single-pass membrane protein with coiled-coil domains 3): enables, IPI with MAPK9 PMID:25416956; IPI with TRIM39 PMID:25416956; IPI with MAPK9 PMID:32296183; IPI with PSMA6 PMID:32296183
- LIF: enables, IPI with IL6ST PMID:14527405; IPI with IL6ST PMID:16051226; IPI with HPGDS PMID:32296183; IPI with KRTAP12-3 PMID:32296183; 4 more
- SSX2: enables, IPI with RAB3IP PMID:12007189; IPI with RAB3IP (occurs in nuclear speck) PMID:12007189; IPI with SSX2IP (occurs in nuclear speck) PMID:12007189; IPI with ZBED1 PMID:25416956; 17 more
- L1RE1: enables, IPI with MOV10 PMID:23093941; IPI with UniProtKB:Q8TE30 (occurs in cytoplasm) PMID:24267889; IPI with UPF1 PMID:24267889; IPI with TEX19 PMID:28806172
- SEMA4F: enables, IPI with SMAD4 PMID:35512704; IPI with GRID2IP PMID:36115835; IPI with MPDZ PMID:36115835; IPI with DLG4 PMID:36115835; 17 more
- SIN3B: enables, IPI with HCFC1 PMID:12670868; IPI with ZBTB4 PMID:18451802; IPI with C6orf89 PMID:23460338; IPI with MYC (occurs in nucleus) PMID:24951594
- C1orf159: enables, IPI with TFRC PMID:32296183; IPI with TOMM6 PMID:32296183
- ADAM15: enables, IPI with SH3GL2 PMID:10531379; IPI with PACSIN3 PMID:10531379; IPI with SNX9 PMID:10531379; IPI with LCK PMID:11741929; 34 more
- TSPAN7: enables, IPI with FAM209A PMID:32296183; IPI with UniProtKB:Q6FHY5 PMID:32296183; IPI with LHFPL5 PMID:32296183; IPI with GPR152 PMID:32296183
- TRAF4: enables, IPI with UniProtKB:P07174 PMID:10514511; IPI with MAP3K4 PMID:16157600; IPI with TGFB1I1 (occurs in lamellipodium) PMID:16330715; IPI with NCF1 (occurs in plasma membrane) PMID:16330715; 131 more
- G6PD: enables, IPI with HSPB1 PMID:21157431; IPI with SIRT2 PMID:24769394; IPI with TP53 PMID:35122041; IPI with ALDOB PMID:35122041
- SYNE2: enables, IPI with LMNA PMID:15671068; IPI with EMD PMID:15671068; IPI with EMD PMID:17462627; IPI with SUN1 PMID:18396275; 17 more
- MCTS1: enables, IPI with DENR PMID:16169070; IPI with DENR PMID:16982740; IPI with DENR PMID:21516116; IPI with DENR PMID:32296183; 2 more
- PHF1: enables, IPI with EZH2 PMID:11571280; IPI with RBPMS PMID:16189514; IPI with THAP1 PMID:16189514; IPI with TFCP2 PMID:21516116; 76 more
- GNG4: enables, IPI with UniProtKB:Q920B6 PMID:23021213; IPI with GNB5 PMID:25733868; IPI with FHL2 PMID:32296183; IPI with GRID2IP PMID:36115835; 18 more
- CALCB (calcitonin related polypeptide beta): enables, IPI with CIB1 PMID:32296183
- ARHGEF3: enables, IPI with TRIM27 PMID:25416956; IPI with TRIM23 PMID:25416956; IPI with CEP70 PMID:25416956; IPI with TRIM27 PMID:29892012; 11 more
- PRKD3: enables, IPI with VAMP2 (occurs in cytoplasmic vesicle; occurs in plasma membrane) PMID:17196367; IPI with POLL PMID:32296183
- RAD54L2: enables, IPI with PSMA3 PMID:25416956; IPI with SUMO1 PMID:25416956; IPI with SIAH1 PMID:25416956; IPI with BHLHE40 PMID:32296183; 22 more
- LITAF (lipopolysaccharide induced TNF factor): enables, IPI with WWOX PMID:15064722; IPI with NEDD4 (occurs in Golgi apparatus; occurs in plasma membrane) PMID:16118794; IPI with TSG101 PMID:16118794; IPI with HGS PMID:25416956; 79 more
- CD1B: enables, IPI with B2M PMID:12118248; IPI with B2M PMID:14764708; IPI with B2M PMID:28514442; IPI with B2M PMID:33961781
- FAM24B: enables, IPI with LEUTX PMID:32296183; IPI with CLRN1 PMID:32296183
- PTPRK: enables, IPI with EGFR PMID:15899872; IPI with ERBB2 PMID:19167335; IPI with INSR PMID:19167335; IPI with TEK PMID:19167335; 2 more
- VCY: enables, IPI with UniProtKB:Q8IVP1 PMID:32814053
- RYBP (RING1 and YY1 binding protein): enables, IPI with RING1 PMID:16189514; IPI with RING1 PMID:16943429; IPI with RNF2 PMID:16943429; IPI with UBC PMID:17070805; 73 more
- PGAP6: enables, IPI with KRTAP10-7 PMID:25416956; IPI with REL PMID:25416956; IPI with CYSRT1 PMID:32296183; IPI with NOTCH2NLC PMID:32296183; 8 more
- PPME1: enables, IPI with PPP2CA PMID:22167190; IPI with TGM3 PMID:28514442; IPI with TGM3 PMID:33961781
- NPHP1: enables, IPI with NPHP4 PMID:12244321; IPI with NPHP3 PMID:12872122; IPI with NPHP4 PMID:15661758; IPI with ADAM15 PMID:16374509; 17 more
- PIK3CD: enables, IPI with PIK3R1 (occurs in cytoplasm) PMID:21827948; IPI with HRAS PMID:22020336; IPI with PIK3R1 (occurs in cytoplasm) PMID:22020336; IPI with PIK3R1 (occurs in cytoplasm) PMID:24165795; 8 more
- POLB: enables, IPI with XRCC1 PMID:15520167; IPI with TAF1D (occurs in nucleus) PMID:15520167; IPI with LIG1 PMID:19336415; IPI with XRCC1 PMID:19336415; 13 more
- PLD2: enables, IPI with GRB2 (occurs in perinuclear region of cytoplasm; occurs in cytoplasm) PMID:16407827; IPI with GRB2 (occurs in perinuclear region of cytoplasm; occurs in cytoplasm) PMID:17276458; IPI with CFL1 PMID:17853892; IPI with RAC2 PMID:22106281; 2 more
- ENSA: enables, IPI with ACD PMID:21044950; IPI with FGFR3 PMID:32814053; IPI with UBQLN1 PMID:32814053; IPI with UniProtKB:Q9Y649 PMID:32814053
- LTV1: enables, IPI with CSNK2A1 PMID:22113938; IPI with BYSL PMID:25416956; IPI with BYSL PMID:28514442; IPI with RPS3 PMID:32296183; 8 more
- SMARCAD1: enables, IPI with MSH2 PMID:18675275; IPI with TRIM28 PMID:18675275; IPI with PARP1 PMID:21549307; IPI with PCNA PMID:21549307; 5 more
- ATG101 (autophagy related 101): enables, IPI with ATG13 PMID:19597335; IPI with RB1CC1 PMID:19597335; IPI with ATG13 PMID:20562859; IPI with GABARAPL2 PMID:20562859; 19 more
- NGF: enables, IPI with NTRK1 PMID:10490030; IPI with NTRK1 PMID:14985763; IPI with UniProtKB:P07174 PMID:14985763; IPI with NGFR PMID:14985763; 8 more
- LONRF2 (LON peptidase N-terminal domain and ring finger 2): enables, IPI with UniProtKB:A0A6Q8PF08 PMID:32814053; IPI with UniProtKB:G5E9A7 PMID:32814053; IPI with HTRA2 PMID:32814053; IPI with PRPF40A PMID:32814053; 13 more
- UBA7: enables, IPI with ISG15 PMID:16189514; IPI with ISG15 PMID:17597759; IPI with ISG15 PMID:25416956; IPI with ISG15 PMID:32296183; 2 more
- KCNK17: enables, IPI with KCNK16 PMID:36063992
- ARRDC2: enables, IPI with EPN2 PMID:32296183; IPI with ZRANB1 PMID:32296183
- CCSER1: enables, IPI with NDEL1 PMID:17043677; IPI with NDEL1 PMID:31413325; IPI with HSF2BP PMID:32296183; IPI with MAPRE1 PMID:32296183; 3 more
- CST9L: enables, IPI with KRTAP10-9 PMID:25416956; IPI with NOTCH2NLA PMID:25416956; IPI with CYSRT1 PMID:32296183; IPI with MEI4 PMID:32296183; 2 more
- NXPE2: enables, IPI with SCRIB PMID:24550280; IPI with TCF4 PMID:32296183; IPI with PLSCR3 PMID:32296183
- VPS26C: enables, IPI with SNX17 PMID:28892079; IPI with VPS35L, VPS29 PMID:28892079; IPI with SNX31 PMID:28892079; IPI with MEI4 PMID:32296183; 14 more
- PHAF1: enables, IPI with ATXN3 PMID:16713569; IPI with BCAS3 PMID:25416956; IPI with BCAS3 PMID:31515488; IPI with MPPED1 PMID:32296183; 11 more
- SNRNP25: enables, IPI with REL PMID:25416956; IPI with TRAF2 PMID:25416956; IPI with KRT31 PMID:25416956; IPI with EFHC2 PMID:25416956; 16 more
- FRYL: enables, IPI with HOMER3 PMID:16189514; IPI with PRR35 PMID:32296183; IPI with UniProtKB:Q8IVT4 PMID:32296183; IPI with PDCD10 PMID:32296183; 2 more
- NR4A3: enables, IPI with SIX3 PMID:12543801; IPI with CYSRT1 PMID:32296183; IPI with VWC2L PMID:32296183; IPI with LCE2B PMID:32296183; 34 more
- SLC39A1: enables, IPI with UniProtKB:A5PKU2 PMID:32296183; IPI with COMT PMID:32296183; IPI with CYB561 PMID:32296183; IPI with CXCL9 PMID:32296183; 3 more
- GABBR2: enables, IPI with NSF PMID:16724110; IPI with GABBR1 PMID:16724110; IPI with GLP1R PMID:23864651; IPI with GABBR1 PMID:24305054; 6 more
- MYLK3 (myosin light chain kinase 3): enables, IPI with YWHAE PMID:36931259
- KCNIP2: enables, IPI with KCND2 PMID:10551270; IPI with KCND2 PMID:11287421; IPI with KCND2 PMID:14623880; IPI with KCND2 PMID:14980201; 5 more
- ENPP1: enables, IPI with INSR PMID:11289049; IPI with ABCG2 PMID:26065921
- NAT10: enables, IPI with THUMPD1 PMID:25653167; IPI with RPS2 (occurs in nucleus) PMID:28514442; IPI with THUMPD1 PMID:28514442; IPI with RPS2 (occurs in nucleus) PMID:30021884; 4 more
- HIF1A: enables, IPI with VHL PMID:11292862; IPI with VHL PMID:11598268; IPI with EGLN2 PMID:11598268; IPI with EGLN1 PMID:11598268; 102 more
- TMEM106B: enables, IPI with MAP6 PMID:24357581; IPI with TMEM106C PMID:32296183; IPI with HTT PMID:32814053; IPI with TMEM106C PMID:35271311
- GCK: enables, IPI with PFKFB1 PMID:11522786; IPI with GCKR PMID:11522786; IPI with UniProtKB:Q07071 PMID:16173921; IPI with SPDYE4 PMID:32296183; 1 more
- LRRC8D: enables, IPI with LRRC8A PMID:24790029
- TLE6: enables, IPI with OOEP PMID:25542835; IPI with UniProtKB:P59047 PMID:25542835; IPI with KHDC3L PMID:25542835; IPI with OOEP, KHDC3L PMID:26537248; 2 more
- RNF24 (ring finger protein 24): enables, IPI with UQCRH PMID:25416956; IPI with CNIH1 PMID:32296183; IPI with NT5E PMID:32296183; IPI with VAMP1 PMID:32296183; 12 more
- ARHGAP5-AS1: enables, IPI with CSDE1 (has input CSDE1) PMID:36354136
- PTTG2: enables, IPI with UniProtKB:A0A0C4DGQ7 PMID:32296183; IPI with AGR2 PMID:32296183; IPI with SUOX PMID:32296183; IPI with CSNK2B PMID:32296183; 23 more
- CERS3: enables, IPI with ORMDL3 PMID:32296183; IPI with SLC29A2 PMID:32296183; IPI with NEU1 PMID:32296183; IPI with PCBD2 PMID:32296183; 1 more
- EEPD1: enables, IPI with GRIP1 PMID:32296183
- APP: enables, IPI with APBA3 PMID:10049767; IPI with APBB3 PMID:10081969; IPI with UniProtKB:P31696 PMID:10673326; IPI with BACE1 (occurs in endosome; occurs in Golgi stack; occurs in lysosome) PMID:10677483; 526 more
- SLC35A5 (solute carrier family 35 member A5): enables, IPI with TMEM72 PMID:32296183; IPI with FKBP8 PMID:32296183; IPI with SACM1L PMID:32296183; IPI with TMEM100 PMID:32296183
- PTGS2: enables, IPI with CAV1 PMID:24089527; IPI with DERL1 PMID:24089527; IPI with ATN1 PMID:32814053
